GO term: CURI complex
Species: Danio rerio
Database: Gene Ontology annotations
Description: A protein complex that is involved in the transcription of ribosomal genes. In Saccharomyces this complex consists of Ckb2p, Utp22p, Rrp7p and Ifh1p.
Identifier: GO:0032545
Parent terms: is a nuclear protein-containing complex
Aspect: cellular component
Evidence codes: IBA biological aspect of ancestor

Genes annotated directly (1):
- nol6 (nucleolar protein 6 (RNA-associated)): part of, IBA
